# non-membrane spanning protein tyrosine phosphatase activity

Organism: Homo sapiens
Source: miEAA, miRPathDB GO Molecular function mature

microRNAs (2):
hsa-miR-200b-3p, hsa-miR-489-3p
